# ZNF525

Organism: Homo sapiens
Source: miEAA, miRTarBase mature

microRNAs (46):
- hsa-miR-100-3p
- hsa-miR-1226-3p
- hsa-miR-1229-3p
- hsa-miR-1257
- hsa-miR-127-5p
- hsa-miR-1468-3p
- hsa-miR-192-5p
- hsa-miR-199a-5p
- hsa-miR-199b-5p
- hsa-miR-200c-5p
- hsa-miR-219a-2-3p
- hsa-miR-219b-3p
- hsa-miR-2355-5p
- hsa-miR-3136-5p
- hsa-miR-3680-3p
- hsa-miR-3928-5p
- hsa-miR-4279
- hsa-miR-4302
- hsa-miR-4439
- hsa-miR-4452
- hsa-miR-450b-5p
- hsa-miR-4513
- hsa-miR-4713-5p
- hsa-miR-4733-3p
- hsa-miR-507
- hsa-miR-511-5p
- hsa-miR-518a-5p
- hsa-miR-527
- hsa-miR-548aj-5p
- hsa-miR-548aw
- hsa-miR-548f-5p
- hsa-miR-548g-5p
- hsa-miR-548x-5p
- hsa-miR-550a-3p
- hsa-miR-557
- hsa-miR-5571-5p
- hsa-miR-629-3p
- hsa-miR-6511a-3p
- hsa-miR-6511b-3p
- hsa-miR-6784-3p
- hsa-miR-6806-3p
- hsa-miR-6855-3p
- hsa-miR-6857-3p
- hsa-miR-6862-3p
- hsa-miR-6867-3p
- hsa-miR-943
